Organism: Homo sapiens
Source: DGIdb

Targets (6):
- RAB9A (RAB9A, member RAS oncogene family): DTC
- SENP7 (SUMO specific peptidase 7): DTC
- ATAD5 (ATPase family AAA domain containing 5): DTC
- NPC1 (NPC intracellular cholesterol transporter 1): DTC
- CASP3 (caspase 3): DTC
- BRCA1 (BRCA1 DNA repair associated): DTC

Compound: TCMDC-124307
